Gene list: hoxb2
Species: Homo sapiens
Database: Harmonizome dataset GeneRIF Biological Term Annotations
Description: homeobox B2. This gene is a member of the Antp homeobox family and encodes a nuclear protein with a homeobox DNA-binding domain. It is included in a cluster of homeobox B genes located on chromosome 17. The encoded protein functions as a sequence-specific transcription factor that is involved in development. Increased expression of this gene is associated with pancreatic cancer. [provided by RefSeq, Jul 2008] (NCBI Entrez Gene Database, 3212)
Set type: biological term
Association: gene-biological term associations from literature-supported statements describing functions of genes
Measurement: association by literature curation

Genes (4):
ALX4, HOXB2, HOXB4, ZBTB16
